# eyelid development in camera-type eye (GO:0061029)

Organism: Mus musculus
Source: miEAA, GO Annotations indirect mature

microRNAs (63):
mmu-let-7b-5p, mmu-miR-122-5p, mmu-miR-124-3p, mmu-miR-125b-1-3p, mmu-miR-125b-5p, mmu-miR-1264-3p, mmu-miR-129-5p, mmu-miR-133a-3p, mmu-miR-138-5p, mmu-miR-150-5p, mmu-miR-153-3p, mmu-miR-15a-5p, mmu-miR-16-5p, mmu-miR-181a-5p, mmu-miR-18a-5p, mmu-miR-18b-5p, mmu-miR-1927, mmu-miR-1955-3p, mmu-miR-19b-3p, mmu-miR-1a-3p, mmu-miR-200b-3p, mmu-miR-200c-3p, mmu-miR-204-5p, mmu-miR-21a-5p, mmu-miR-26a-5p,
mmu-miR-27a-3p, mmu-miR-27b-3p, mmu-miR-297a-5p, mmu-miR-3070-2-3p, mmu-miR-3070-3p, mmu-miR-3088-3p, mmu-miR-30a-5p, mmu-miR-30c-5p, mmu-miR-30e-5p, mmu-miR-335-3p, mmu-miR-340-5p, mmu-miR-344d-3p, mmu-miR-344e-3p, mmu-miR-34b-5p, mmu-miR-376c-3p, mmu-miR-409-3p, mmu-miR-410-3p, mmu-miR-425-5p, mmu-miR-433-3p, mmu-miR-448-3p, mmu-miR-465a-5p, mmu-miR-465b-5p, mmu-miR-465c-5p, mmu-miR-466b-3p, mmu-miR-466c-3p,
mmu-miR-466p-3p, mmu-miR-503-5p, mmu-miR-5101, mmu-miR-541-5p, mmu-miR-590-5p, mmu-miR-653-5p, mmu-miR-669i, mmu-miR-669j, mmu-miR-673-5p, mmu-miR-686, mmu-miR-709, mmu-miR-758-3p, mmu-miR-9-5p
